GO term: chromosome organization
Species: Macaca mulatta
Database: Gene Ontology annotations
Description: A process that is carried out at the cellular level that results in the assembly, arrangement of constituent parts, or disassembly of chromosomes, structures composed of a very long molecule of DNA and associated proteins that carries hereditary information. This term covers covalent modifications at the molecular level as well as spatial relationships among the major components of a chromosome.
Identifier: GO:0051276
Synonyms: chromosome organisation; DNA condensation
Parent terms: is a organelle organization
Child terms with annotated genes: nucleotide-excision repair, DNA damage recognition (1); sister chromatid segregation (128); transcription-dependent tethering of RNA polymerase II gene DNA at nuclear periphery (8); sister chromatid cohesion (43); chromosome condensation (30); telomere organization (76); maintenance of DNA repeat elements (4); kinetochore organization (26); chromosome organization involved in meiotic cell cycle (38); synaptonemal complex organization (18); DNA conformation change (15); broken chromosome clustering (2)
Aspect: biological process
Further genes annotated only to more specific terms: 309
Evidence codes: IBA biological aspect of ancestor; IEA electronic annotation; ISS sequence or structural similarity

Genes annotated directly (2):
- MYC (MYC proto-oncogene, bHLH transcription factor): involved in, IEA; ISS
- BANF2 (BANF family member 2): involved in, IBA

Genes annotated directly: involved in, IEA (25):
NPR2 GEM CIP2A GTF2B TOPBP1 HASPIN SMC5 CDCA8 RB1 WAPL SMC4 YY1 CENPW SMC2 INO80 SMCHD1 SMC1A F7GGJ1 SMC3 NPPC CENPT SMC1B PRM2 RAD50 PTTG1
